Transcription factor: MXD1 (MAX dimerization protein 1)
Species: Homo sapiens
Database: ChEA3 tissue library, brain
Content: genes co-expressed with the factor in samples of this tissue

Co-expressed genes (300):
CYP2C58P RP11-266L9.1 SMU1 RSF1 RP11-9L18.2 RP11-236F9.2 RDH8 RP11-1221G12.2 HSP90AB1 H3-3B DPYSL2 NPM1P41 TRIM45 NUDT21 KLF4 RP11-834C11.12 RP11-421E17.4 MAP1B ACTP1 CATSPERB FAM197Y7 TOB1 RP4-673D20.5 SKA2 FAM30B
OMP CLUHP5 AC013470.8 PTBP2 ARRDC3 FAM197Y3 ZNF471 HSP90AA1 ZNF292 CLEC4E POGZ RP11-727A23.8 COX6CP13 ADD2 GSTM2 ZNF280A OGA LDLRAD1 TBC1D24 CBX5 PHIP RP11-434I12.5 AKR1B15 ZNF433 CLK1
METTL8 RP11-329N22.2 NUDT3 ADAT1 ZNF286A CREB5 RP11-178D12.2 ARID4A TMEM236 OR2A9P APC FAR2P2 UBE2G1 RP11-453N18.1 PDS5B OTOR DLX3 MYLK3 PTGFRN C9orf72 MAPK13 CTH EPG5 CNOT9 HTN1
MGAT4C SKIL PRDM14 THRAP3 SIX4 ADRB1 BLACE CCNT1 TP53BP1 AL132640.1 MCTP2 SSBP2 HSPH1 FOXP2 UBE3B TSPYL1 ABCA6 USP24 STMN1 KLF4P1 TUFT1 RAB30 RAB2B PCMTD2 RP11-286N22.8
TRA2A RP11-490K7.4 RP11-474C8.3 TYW5 DUX4L37 FXR1 FOXG1 RAB33B LIX1 MMRN2 LIME1 ZNF451 KMT2E NFAT5 RDH16 CSPG4P12 SERTAD4 ZNF891 TNFRSF9 TRIM61 MRPL42 TRIM4 OTUD3 RP11-106E7.1 OR51B8P
DNM1P46 C1orf56 AL135787.1 HTN3 HSD17B2 ERCC3 ACSM2B RGPD5 CYLC2 RP11-666A8.11 DYNAP CNBD1 ZNF135 NOL4 PHACTR3 TMPRSS4 ERVMER34-1 BCLAF1 TCAF2 SLFN13 ERO1A CFAP69 ZNF133 JAKMIP2 SNRNP40
FCRL5 TAC4 ACSM2A VPS8 AC019084.7 AGO1 RNMT IL17RE DPP10 MARK2P15 RP3-415N12.1 INSR PCMTD1 BNIP3L RP11-749H20.3 DUXAP5 FOS ASB4 OR14C36 ZBTB37 NDST4 CHRM5 TAAR8 RUBCN LEMD1
GAPDHP46 CFAP221 C1orf141 CALHM1 SPRY3 RP11-641C17.2 SULT1C4 RNF139 SNTB2 DUOX2 RP11-393I2.2 MTMR2 EIF4E EYS PTPRE EIF4EP1 AC009060.1 AMER2 CSPP1 GK2 AFTPH TRIM6-TRIM34 ASTN2 HOXC5 THUMPD1
KCNE4 TMEM182 TOGARAM1 SNX27 YPEL5 TCF4 SPATA6L TEX35 ALPK1 BCL11A ANKRD44 MX2 NOS1 FHIP2A PNISR ZC2HC1A RLIM NVL COLEC11 LY9 CHORDC1 SEC14L6 EHBP1 MTND4P19 GLG1
RP5-1000K24.2 LYL1 SLC22A25 CTCFL CEACAM1 KIF27 ANKRD10 STON2 ZNF841 RP4-635E18.9 ACP7 ATF2 HACD3 ZNF10 NBEA MLLT3 KYNU CHST9 TFAP2C MPIG6B PIAS1 CPN2 PRDM2 BMPER AC004076.9
NOL4L RP11-307A17.2 AKAP13 RPS17P11 CTC-311G1.2 HMGCS1 LINC02898 RP11-386I23.1 PAFAH1B2 ZNF518B VN1R1 MORC3 HECA OCLM AC024560.3 RNASEL IKZF3 SLC39A6 RP11-460G11.2 PDE6A GRIK2 USP22 RP11-507M3.1 FAM234B ORC4
ZNF621 MRPL50 TM2D3 LRP2BP CYP17A1 NUDT16L2P AC008072.1 ZC3H12D DDX3X IRF2BP2 INPP5B RP11-12A20.7 DDX6 ELAVL4 NSD3 ARFIP1 EMX1 EPPIN TXLNA TET2 MTCO3P23 TNKS2 AMD1P4 AC012493.1 FIGNL1
